ATP2B4
Homo sapiens, miEAA, miRTarBase mature

microRNAs (27):
hsa-miR-1-3p, hsa-miR-1277-5p, hsa-miR-18a-3p, hsa-miR-190a-3p, hsa-miR-21-5p, hsa-miR-218-5p, hsa-miR-32-5p, hsa-miR-335-5p, hsa-miR-423-5p, hsa-miR-4290, hsa-miR-452-3p, hsa-miR-4747-3p, hsa-miR-488-5p, hsa-miR-5011-5p, hsa-miR-6072, hsa-miR-6083, hsa-miR-642a-5p, hsa-miR-6734-3p, hsa-miR-6752-3p, hsa-miR-6806-5p, hsa-miR-6886-3p, hsa-miR-6891-3p, hsa-miR-7106-3p, hsa-miR-7113-3p, hsa-miR-92a-3p,
hsa-miR-92b-3p, hsa-miR-938
